Phenotype: abnormal CD8-positive, alpha-beta intraepithelial T cell morphology
Species: Mus musculus
Database: Mouse Genome Informatics, Mammalian Phenotype annotations of single-gene genotypes
Description: any structural anomaly of a CD8-positive, alpha-beta T cell of the columnar epithelia such as in the gastrointestinal tract; intraepithelial T cells often have distinct developmental pathways and activation requirements
Identifier: MP:0008401
Synonyms: abnormal CD8 positive, alpha-beta intraepithelial T cell morphology; abnormal CD8-positive, alpha-beta intraepithelial T lymphocyte morphology; abnormal CD8-positive, alpha-beta intraepithelial T-cell morphology; abnormal CD8-positive, alpha-beta intraepithelial T-lymphocyte morphology
Parent terms: is a abnormal CD8-positive, alpha beta T cell morphology; is a abnormal alpha-beta intraepithelial T cell morphology

Genes whose perturbation gives this phenotype (7):
- Pigr (polymeric immunoglobulin receptor): Pigr<tm1Ohw>/Pigr<tm1Ohw> PMID:15770700
- Ccr6 (C-C motif chemokine receptor 6): Ccr6<tm1(EGFP)Irw>/Ccr6<tm1(EGFP)Irw> PMID:12928364
- Abcb1a (ATP-binding cassette, sub-family B member 1A): Abcb1a<tm1Bor>/Abcb1a<tm1Bor> PMID:10906391
- Btnl1 (butyrophilin-like 1): Btnl1<em1Ahay>/Btnl1<em1Ahay> PMID:27641500; Btnl1<tm1(KOMP)Mbp>/Btnl1<tm1(KOMP)Mbp> PMID:27641500
- Il2 (interleukin 2): Il2<tm1Hor>/Il2<tm1Hor> PMID:7589135
- Rorc (RAR-related orphan receptor gamma): Rorc<tm2Litt>/Rorc<tm2Litt> PMID:15247480
- Ighm (immunoglobulin heavy constant mu): Ighm<tm1Cgn>/Ighm<tm1Cgn> PMID:11884426
